# ENC1

Organism: Homo sapiens
Source: miEAA, miRTarBase mature

microRNAs (10):
hsa-miR-192-5p, hsa-miR-3153, hsa-miR-561-3p, hsa-miR-505-5p, hsa-miR-6739-5p, hsa-miR-224-5p, hsa-miR-215-5p, hsa-miR-5584-5p, hsa-miR-6733-5p, hsa-miR-6507-3p
